Gene set: CORD BLOOD
Species: Homo sapiens
Database: Enrichr library ARCHS4 Tissues
Set type: genes most highly and specifically expressed in a cell line or tissue across uniformly processed public RNA-seq samples
Resource: http://amp.pharm.mssm.edu/archs4

Genes (2316):
ABHD17AP5, ABI3, ABRACL, ACP3, ACP4, ACRBP, ACSL5, ACSM1, ACTB, ACTBP1, ACTBP11, ACTBP14, ACTBP2, ACTBP8, ACTBP9, ACTG1, ACTG1P1, ACTG1P11, ACTG1P12, ACTG1P14, ACTG1P15, ACTG1P19, ACTG1P2, ACTG1P20, ACTG1P21,
ACTG1P23, ACTG1P24, ACTG1P3, ACTN1, ACTR2, ACTR3, ACY3, ADA, ADAM8, ADAP1, ADGRE1, ADGRE4P, ADGRE5, ADGRF3, ADGRG3, ADM5, ADPGK, ADRA2B, AFF2, AGBL5, AGER, AGTPBP1, AGTRAP, AHNAK, AHR,
AHSG, AHSP, AIF1, AIMP1, AIP, AKR1C7P, AKR1E2, AKR7A2P1, ALAS2, ALB, ALG1L13P, ALG3, ALKBH7, ALOX12B, ALOX5AP, AMD1P1, AMHR2, ANGPTL6, ANKRD36BP1, ANKRD61, ANKRD62P1, ANKRD63, ANP32B, ANXA1, ANXA2,
ANXA2P3, ANXA2R, ANXA5, ANXA6, AOAH, AOX2P, AOX3P, AP1S2, AP2S1, APBB1IP, APOA1, APOA2, APOBR, APOM, APRT, AQP10, ARB2BP, AREG, ARF6, ARG1, ARHGAP15, ARHGAP30, ARHGAP4, ARHGAP45, ARHGAP9,
ARHGDIB, ARHGEF6, ARL14EPL, ARL2-SNX15, ARL5A, ARL6IP4, ARL8B, ARMC10P1, ARMC12, ARPC1B, ARPC2, ARPC3, ARPC3P1, ARPC4-TTLL3, ARRDC5, ASB14, ASCL3, ASGR2, ASLP1, ASS1P1, ASS1P12, ASTL, ATG3, ATIC, ATOX1,
ATP12A, ATP23, ATP5F1AP2, ATP5F1C, ATP5F1E, ATP5F1EP2, ATP5IF1, ATP5MC1, ATP5MC2, ATP5MC3, ATP5ME, ATP5MF, ATP5MG, ATP5MK, ATP5PB, ATP5PD, ATP5PDP4, ATP5PF, ATP5PO, ATP6V0B, ATP6V0E1, ATP6V1F, ATP8B4, AURKAP1, AVPR2,
AZU1, B2M, B3GAT3P1, BAK1P1, BANF1P3, BATF, BATF3, BAZ1A, BCL11A, BCL2A1, BCL2L10, BEND3P2, BEND4, BEST1, BICD1P1, BID, BIN2, BLNK, BLOC1S1, BLOC1S5-TXNDC5, BLTP3B, BLVRB, BMS1P15, BNIP3P11, BNIP3P9,
BOLA2, BOLA2B, BORCS7-ASMT, BPIFB3, BST2, BTAF1, BTF3, BTF3L4P2, BTF3L4P3, BTF3P4, BTF3P7, BTK, BTLA, C1DP1, C1QBP, C1QTNF3-AMACR, C3CER1, C4orf33, C9orf72, CA5BP1, CACNA2D3, CACNA2D4, CACYBP, CACYBPP2, CALM1,
CALM2P2, CALML4, CAP1, CAPG, CAPN11, CAPN14, CAPZA1, CARD16, CARD9, CARMIL2, CASP1, CAT, CBX4, CBY3, CC2D2B, CCDC154, CCDC17, CCDC51, CCDC59, CCDC88A, CCL1, CCL17, CCL20, CCL23, CCL24,
CCL7, CCND3, CCNH, CCNL1, CCNL2P1, CCR12P, CCR2, CCRL2, CCT6A, CCT8, CD1A, CD1B, CD1C, CD1D, CD1E, CD2, CD200R1, CD244, CD300A, CD300C, CD300LB, CD300LF, CD302, CD33, CD37,
CD38, CD4, CD44, CD48, CD5, CD52, CD53, CD55, CD58, CD69, CD7, CD74, CD79B, CD83, CD86, CD93, CDC37P1, CDC42, CDC42P5, CDC42P6, CDC45, CDCA7, CDCA7L, CDH26, CDHR4,
CDK2AP2, CDK3, CDRT15, CDRT15P1, CDT1, CEACAM4, CEBPE, CELA1, CELF2, CENPCP1, CENPH, CENPO, CENPU, CENPVL1, CENPVL3, CENPW, CEP164P1, CEP170P1, CFAP119, CFAP144P1, CFAP144P2, CFD, CFL1, CFL1P4, CFL1P5,
CFP, CHCHD2, CHCHD3, CHCHD7, CHD1, CHMP4BP1, CHRNA6, CHTF8P1, CHURC1-FNTB, CIAO2A, CIB1, CIB3, CICP16, CICP22, CICP7, CICP8, CIDEB, CILP2, CIMAP1B, CKLF, CKLF-CMTM1, CKS1B, CKS1BP7, CKS2, CLC,
CLDND2, CLEC10A, CLEC11A, CLEC12A, CLEC12B, CLEC19A, CLEC1B, CLEC2B, CLEC4A, CLEC4D, CLEC5A, CLEC6A, CLEC9A, CLECL1, CLIC1, CLK1, CLK3P2, CLNS1A, CLTRN, CMAHP, CMC1, CMTM6, CMTM7, CNN2P1, CNN2P4,
CNN2P9, CNOT2, CNOT8, CNPY3, CNTD1, CNTF, CNTRL, COA6, COL6A4P2, COMMD1, COMMD3, COMMD3-BMI1, COMMD6, COMMD8, COMT, COPS9, COQ10B, CORO1A, CORO7-PAM16, COTL1, COX14, COX17, COX20P2, COX4I1, COX5A,
COX5B, COX6B1, COX6C, COX6CP10, COX6CP16, COX7A2, COX7A2L, COX7B, COX7C, COX8A, COXFA4, CPA3, CPVL, CR1L, CREG1, CRIP1, CRIPTOP5, CRISP2, CRISP3, CRYGD, CSF1R, CSF2RA, CSF2RB, CSF3R, CSGALNACT2,
CSK, CSRNP1, CST3, CST7, CSTA, CSTB, CTAGE11P, CTSG, CTSH, CTSS, CTSW, CXCL8, CXCR2P1, CXCR4, CYBA, CYBB, CYC1, CYCS, CYCSP52, CYCSP55, CYP1A1, CYP27B1, CYP2D8P, CYRIA, CYRIB,
CYSLTR1, CYTIP, CYTL1, D2HGDH, DAD1, DAPP1, DAZAP2, DBH, DBI, DCANP1, DCP2, DCSTAMP, DCT, DCXR, DDI2, DDIT4, DDT, DDTL, DDX11L1, DDX12P, DDX18, DDX21, DDX39A, DDX5, DECR1,
DEF6, DEFA1, DEFA1B, DEFA3, DEFA4, DEFA8P, DEK, DENND1C, DFFBP1, DGKD, DHFRP1, DHX15, DHX40P1, DHX9P1, DIAPH1, DLX4, DNAJC15, DNAJC19P9, DNAJC4, DND1P1, DNM1P33, DNM1P38, DNMT1, DNPH1, DOC2GP,
DOCK11, DOCK2, DOCK8, DOK2, DOK3, DPEP2, DPEP3, DPM3, DPPA5P4, DPRXP3, DPY19L2P5, DPYD, DRC11L, DTL, DUSP1, DUSP2, DUSP23, DUT, DUTP2, DYNC1LI1, DYNLT4, DYNLT5, DYTN, EAF2, ECEL1P3,
EDEM1, EDEM2, EEF1A1, EEF1A1P1, EEF1A1P10, EEF1A1P12, EEF1A1P15, EEF1A1P17, EEF1A1P19, EEF1A1P22, EEF1A1P24, EEF1A1P26, EEF1A1P27, EEF1A1P28, EEF1A1P29, EEF1A1P36, EEF1A1P38, EEF1A1P4, EEF1A1P42, EEF1A1P6, EEF1A1P7, EEF1A1P8, EEF1A1P9, EEF1B2, EEF1B2P1,
EEF1B2P4, EEF1B2P6, EEF1D, EEF1DP7, EEF1E1, EEF1E1-BLOC1S5, EEF1G, EEF1GP1, EEF1GP3, EEF1GP5, EFCAB8, EGR2, EGR4, EIF1, EIF1AXP1, EIF1P4, EIF2S2P4, EIF2S3, EIF3D, EIF3E, EIF3F, EIF3FP3, EIF3H, EIF3K, EIF3L,
EIF4A1, EIF4A1P10, EIF4A1P4, EIF4A1P5, EIF4A3, EIF4BP2, EIF4EBP1, EIF5AP4, ELANE, ELF1, ELMO1, ELOCP19, EMB, EMBP1, EMC6, EME1, EMP3, ENO1, ENPP7P11, ENY2, EPGN, EPX, ERAS, ERP44, ESD,
ETF1, ETHE1, ETV6, EVI2A, EVI2B, F13A1, FABP5, FABP5P7, FAM133DP, FAM162A, FAM209A, FAM209B, FAM217A, FAM86HP, FAM90A25P, FANCD2P2, FAU, FBP1, FBXO6, FBXW4P1, FCER1A, FCER1G, FCER2, FCGR1A, FCGR1BP,
FCGR1CP, FCGRT, FCHSD2, FDX1P1, FERMT3, FES, FGD2, FGD3, FGF16, FGL2, FGR, FKBP15, FKBP1A, FKBP6, FLI1, FLT3, FMNL1, FNBP1, FNDC3CP, FNDC7, FNDC8, FOS, FOSB, FOSL1, FOSL2,
FOXI1, FOXN2, FOXO3B, FOXR1, FSCN3, FTH1, FTH1P1, FTH1P11, FTH1P12, FTH1P16, FTH1P21, FTH1P23, FTH1P3, FTH1P4, FTH1P5, FTH1P7, FTH1P8, FTLP12, FUOM, FUT4, FUT5, FXYD5, FYB1, GAB3, GAB4,
GABARAP, GAGE2E, GAL3ST2, GALNT3, GALR2, GAPDHP52, GAPDHS, GAPT, GATA1, GCA, GCHFR, GCNT7, GDF9, GDI2, GEMIN8P4, GFI1, GGCT, GGT8P, GHRL, GIPC3, GLA, GLIPR1, GLIPR2, GLRX, GLRXP3,
GLYATL1P1, GMFG, GMIP, GMNN, GMPSP1, GNA13, GNA15, GNAI2P1, GNG5, GNG8, GNGT2, GNL3LP1, GNMT, GNRH2, GOLGA8H, GOLGA8K, GOLGA8M, GOLGA8S, GP1BA, GP9, GPA33, GPAT2, GPBAR1, GPCPD1, GPR141,
GPR152, GPR160, GPR174, GPR18, GPR183, GPR3, GPR55, GPR75, GPR75-ASB3, GPR84, GPS2P2, GPSM3, GPX1, GPX1P1, GPX7, GRAP2, GRAPL, GRID2IP, GRIK5, GRK2, GRK6P1, GRN, GSTM1, GSTO1, GSTP1,
GTF2A2, GTF2IP23, GTF3A, GTF3C6, GTSF1, GYG1P1, GYPB, GYPC, H2AC18, H2AJ, H2AZ1, H2AZP6, H2BC16P, H3-3B, H3P44, H3P6, H4C12, HACD4, HAL, HAT1, HAUS4, HBA1, HBA2, HBBP1, HBD,
HBE1, HBEGF, HBG1, HBG2, HBZ, HBZP1, HCAR3, HCG4B, HCG4P3, HCK, HCLS1, HCST, HDC, HERC2P10, HERC5, HEXB, HGF, HIGD2A, HINT1, HINT2, HK2, HK2P1, HLA-A, HLA-B, HLA-C,
HLA-DMA, HLA-DMB, HLA-DOA, HLA-DPA1, HLA-DPA2, HLA-DPB1, HLA-DQA2, HLA-DQB1, HLA-DRA, HLA-DRB1, HLA-DRB2, HLA-DRB3, HLA-DRB4, HLA-DRB5, HLA-DRB7, HLA-DRB9, HLA-K, HMBS, HMGA1, HMGA1P1, HMGA1P2, HMGA1P3, HMGB1P17, HMGB1P41, HMGB1P5,
HMGB2, HMGB3P22, HMGB3P4, HMGN1, HMGN2, HMGN2P17, HMGN2P3, HMGN2P4, HMGN2P40, HMGN3, HNRNPA1, HNRNPA1L3, HNRNPA1P12, HNRNPA1P13, HNRNPA1P18, HNRNPA1P22, HNRNPA1P32, HNRNPA1P42, HNRNPA1P43, HNRNPA1P49, HNRNPA1P59, HNRNPA3P12, HNRNPA3P2, HNRNPA3P6, HNRNPA3P7,
HNRNPH1, HNRNPH1P2, HNRNPKP3, HOMER2P1, HPDL, HPGD, HPGDS, HPRT1, HS6ST1P1, HSD17B10, HSD17B11, HSF5, HSH2D, HSP90AB2P, HSPA8P1, HSPA8P8, HSPD1P10, HSPE1, HSPE1P26, HSPE1P3, HSPE1P4, HTR1F, HUS1B, HYAL3, HYPK,
ICAM3, ICOS, IDSP1, IER2, IFI16, IFI30, IFITM2, IFITM3, IFITM5, IFNL3, IFNL3P1, IFNL4, IFT25, IGF2BP3, IGFLR1, IGHEP2, IGHJ1P, IGLL1, IGLV2-28, IGLVIVOR22-2, IGSF6, IKBKGP1, IKZF1, IL10RA, IL13,
IL16, IL18R1, IL1A, IL1B, IL1RN, IL2, IL22RA2, IL23A, IL2RG, IL3, IL36A, IL3RA, IL4I1, IL6R, IL9R, IL9RP3, IMPDH1, IMPDH1P10, INHBC, INPP5D, INSL3, INSR, INTS6L, IPCEF1, IPO7P1,
IQGAP1, IQGAP2, IRAG2, IRAK3, IRF2BP2, IRF5, IRF8, IRGC, ISG15, ITGA4, ITGAE, ITGAL, ITGAM, ITGAX, ITGB1BP2, ITGB2, ITGB7, ITSN2, JAK2, JAK3, JAML, JARID2, JSRP1, JTB, JUNB,
KBTBD11, KBTBD8, KCNA3, KCNA6, KCNAB2, KCND1, KCNE5, KCNG3, KCNH4, KCNK5, KCNK7, KCNN4, KCNQ5, KCTD12, KDM4E, KEL, KGD4, KIR3DP1, KLF1, KLF10, KLF4, KLF7P1, KLHDC7B, KLK14, KLRG2,
KMT2C, KMT5AP1, KPNA2, KRR1P1, KRT1, KRT10, KRT17P1, KRT17P2, KRT17P6, KRT18P34, KRT18P39, KRT18P7, KRT72, KRT73, KRT8P39, KRT8P46, KTN1, KYNUP1, KYNUP3, LAGE3, LAIR2, LAMTOR1, LAMTOR2, LAMTOR4, LAP3P2,
LAPTM5, LAT2, LCP1, LCP2, LCT, LDC1P, LDHA, LDHAP2, LDHAP3, LDHAP7, LDHB, LETM1P2, LGALS1, LGALS12, LGALS2, LGALS9, LGALS9DP, LILRA1, LILRA2, LILRB2, LILRB3, LILRB4, LILRP1, LIMD2, LINC00266-2P,
LIPN, LITAF, LKAAEAR1, LMNB1, LPCAT2, LPXN, LRP5L, LRRC25, LRRC37A15P, LRRC37A4P, LRRC75A, LRRFIP1, LRRFIP1P1, LSM10, LSM12P1, LSM2, LSM4, LSM5, LSM6, LSM7, LSM8, LSP1, LST1, LTA, LY6G6C,
LY6G6D, LY6G6E, LY6G6F, LY75, LY75-CD302, LY86, LY96, LYAR, LYN, LYPD3, LYPLA1, LYST, LYZ, MAB21L3, MACROH2A1, MAGOH, MANBA, MAP1LC3B2, MAP3K1, MAP3K8, MAP4K1, MAPKAPK3, MARK2P17, MARK2P6, MARK2P8,
MARK2P9, MAS1LP1, MBNL1, MCEMP1, MCL1, MCM2, MCM5, MCM6, MCRIP2P1, MCTP1, MCTS1, MCTS2, MDM4, MED30, MEF2C, MFNG, MFSD1, MFSD1P1, MGST2, MICAL2, MICOS10, MICOS10P3, MIF, MIF4GD, MIS18BP1,
MLC1, MLNR, MMP8, MNDA, MOB1A, MPEG1, MPG, MPL, MPO, MRGPRD, MROH6, MRPL11, MRPL12, MRPL13, MRPL2, MRPL20, MRPL23, MRPL2P1, MRPL33, MRPL37, MRPL40P1, MRPL41, MRPL51, MRPL53, MRPL55,
MRPL57, MRPL58, MRPL9, MRPS12, MRPS18AP1, MRPS18C, MRPS21, MRPS24, MRPS33, MRPS36P1, MS4A3, MS4A4A, MS4A4E, MS4A6A, MS4A7, MSH5-SAPCD1, MSNP1, MSRB1, MT-ATP6, MT-CO2, MT-CO3, MT-CYB, MT-ND3, MT-ND4, MT-ND4L,
MT-ND5, MT-ND6, MT1XP1, MTCO2P11, MTCO2P12, MTCO3P22, MTCO3P29, MTDH, MTFR2, MTHFD2, MTMR8, MTND1P11, MTND1P23, MTND2P28, MTND3P23, MTND4LP30, MTND4LP5, MTND4LP7, MTND4P12, MTND4P15, MTND4P24, MTPN, MTRNR2L10, MTRNR2L3, MXD1,
MXD3, MYB, MYCBP, MYD88, MYDGF, MYL11, MYL12A, MYL12B, MYL5, MYO1F, MYO1G, NAA38, NAA80, NAAA, NACA, NACA3P, NACA4P, NACAP7, NAGA, NAIP, NAMPT, NAMPTP1, NAP1L1, NAP1L1P1, NAPSB,
NBDY, NBEAL1, NBPF13P, NBPF4, NBPF6, NCBP2AS2, NCF2, NCF4, NCKAP1L, NCOA1, NCR2, NDUFA1, NDUFA12, NDUFA13, NDUFA2, NDUFA5P11, NDUFA6, NDUFA7, NDUFAB1, NDUFAF4P3, NDUFB1, NDUFB10, NDUFB11, NDUFB2, NDUFB3,
NDUFB4, NDUFB4P2, NDUFB5P2, NDUFB6, NDUFB7, NDUFB8, NDUFB9, NDUFC2, NDUFC2-KCTD14, NDUFS4, NDUFS6, NDUFS7, NEDD8, NEDD8-MDP1, NEU4, NEUROG3, NFE2, NFKB1, NFKBIA, NFKBIZ, NIFKP3, NINJ2, NIPSNAP3A, NKG7, NLRP3,
NLRP6, NLRP9, NME1-NME2, NME2, NME8, NMI, NMNAT3, NOD2, NOL7, NOL8P1, NONOP2, NOP10, NOP16, NOP58, NOX3, NPBWR1, NPC2, NPM1, NPM1P18, NPM1P23, NPM1P26, NPM1P33, NPM1P37, NPM1P50, NPM1P52,
NPM1P6, NPW, NR1I2, NR3C1, NR4A1, NR4A2, NR4A3, NR5A1, NRADDP, NRBF2P3, NRROS, NSFP1, NSMCE1, NTRK1, NTSR1, NUDT1, NUDT5, NUP210, NUP62CL, NUS1P1, NUTM1, NUTM2E, NXT1, OAZ1, OCLM,
OR10AH1P, OR14L1, OR1R1, OR2AK2, OR2B11, OR2L1P, OR2L2, OR2L3, OR2T32P, OR2T33, OR2T8, OR3A1, OR3A2, OR52N2, OR52N3P, OR8G5, OR9A1P, OR9A4, ORM1, ORM2, OSCAR, OSM, OST4, OSTC, OSTCP1,
OSTF1, OTUD4P1, OTULINL, OVOL3, OXLD1, P2RX1, P2RY10, P2RY2, P2RY8, PABPC1, PABPC1P10, PABPC1P3, PABPN1L, PACC1, PADI3, PAK1, PAM16, PARK7, PARP4, PARP4P3, PARVG, PCBP1, PCLAF, PCP2, PCSK5,
PDCD1, PDCD5, PDCD6IPP1, PDE4B, PDE6D, PDE6G, PDE6H, PDLIM1P2, PDLIM1P4, PEBP1P3, PER1, PET100, PF4, PFDN1, PFDN2, PFDN4, PFDN5, PFN1, PFN1P1, PFN1P11, PFN1P4, PGAM1P7, PGBD4P1, PGGT1BP1, PGK1,
PGLS, PGLYRP1, PGLYRP4, PGM2, PHACTR2P1, PHB1P6, PHB1P9, PHB2, PHF19, PHKG1P2, PIGHP1, PIGN, PIK3AP1, PIK3CD, PIK3CG, PIK3R5, PIK3R6, PILRA, PIN4P1, PIP4K2A, PIWIL4, PKD1P5, PKLR, PKMP2, PKMYT1,
PLA2G12AP1, PLA2G4A, PLAC1, PLAC8, PLAUR, PLB1, PLBD1, PLCB2, PLD4, PLEK, PLGRKT, PLP2, PLPPR3, PLSCR1, PLXNC1, PMAIP1, PMEL, PMS2P1, PMS2P10, PNMT, PNP, POLE3, POLE4, POLR1D, POLR2G,
POLR2J4, POLR2L, POM121B, POMC, POMP, POTEG, POTEJ, POTEKP, POU2F2, POU5F1P3, PP2D1, PPA1, PPA2, PPAN-P2RY11, PPBP, PPIA, PPIAP11, PPIAP13, PPIAP21, PPIAP22, PPIAP33, PPIB, PPIH, PPIL1P1, PPP1CA,
PPP1R14A, PPP1R14BP2, PPP1R14BP3, PPP1R26P1, PPT1, PRADC1P1, PRAM1, PRAME, PRDX3P1, PRELID1, PRELID1P1, PRG2, PRG3, PRICKLE4, PRKCB, PRKDC, PRKXP1, PRMT1P1, PROK2, PROSER2, PROZ, PRPS1P2, PRPS2, PRR13, PRR13P5,
PRR22, PRR29, PRRT4, PRSS2, PRSS21, PRSS57, PRTN3, PSENEN, PSMA1, PSMA2, PSMA4, PSMA5, PSMA6, PSMA7, PSMA8, PSMB1, PSMB10, PSMB3, PSMB8, PSMB9, PSMC1P1, PSMC1P2, PSME1, PSME2, PSME2P2,
PSME4, PSPC1P2, PSPHP1, PSTPIP1, PSTPIP2, PTBP3, PTCH2, PTCHD3P2, PTDSS1, PTENP1, PTGER2, PTGER4, PTGES3L-AARSD1, PTK2B, PTMA, PTMAP2, PTMAP5, PTP4A2, PTPMT1, PTPN2, PTPN22, PTPN6, PTPN7, PTPRC, PTPRE,
PTRHD1, PTX4, PVRIG2P, PXK, PYCARD, PYM1, PYURF, QKI, RAB19, RAB31, RAB32, RAB33A, RAB43P1, RAB44, RAB4B-EGLN2, RABGGTB, RAC1P2, RAC2, RACK1, RAD23BP3, RAD9A, RAN, RANBP1, RANP3, RAP1B,
RASAL3, RASGRP2, RASSF1, RASSF2, RASSF5, RB1, RBBP4P2, RBBP4P3, RBM39, RBMS1P1, RBMS2P1, RBMX2P2, RBPJL, RBPMS2P1, RBX1, RCC1, RCC2, RELT, RER1, RETN, REXO1L1P, RFC1, RFPL3S, RFX2, RFX8,
RGCC, RGS1, RGS10, RGS17P1, RGS18, RGS19, RGS2, RHAG, RHEBP1, RHOF, RHOG, RHOQP1, RIBC2, RIN3, RIPK2, RMND5B, RNASE2, RNASE3, RNASE6, RNASEH2B, RNASEH2C, RNASEK, RNASET2, RNF103-CHMP3, RNF138,
RNF138P1, RNF17, RNF181, RNF224, ROMO1, RPA3, RPA4, RPL10, RPL10A, RPL10AP2, RPL10AP6, RPL10L, RPL10P3, RPL10P5, RPL11, RPL12, RPL12P10, RPL12P14, RPL12P15, RPL12P18, RPL12P26, RPL12P37, RPL12P38, RPL12P44, RPL13,
RPL13A, RPL13AP6, RPL13P12, RPL13P2, RPL14, RPL15, RPL15P18, RPL15P2, RPL15P3, RPL17, RPL17P2, RPL17P20, RPL17P33, RPL17P44, RPL17P50, RPL17P51, RPL18, RPL18A, RPL18AP7, RPL19, RPL19P13, RPL21, RPL21P1, RPL21P10, RPL21P104,
RPL21P111, RPL21P123, RPL21P127, RPL21P129, RPL21P131, RPL21P17, RPL21P18, RPL21P28, RPL21P33, RPL21P39, RPL21P4, RPL21P43, RPL21P44, RPL21P5, RPL21P66, RPL21P67, RPL21P7, RPL21P71, RPL21P75, RPL21P8, RPL22, RPL22L1, RPL22P18, RPL23A, RPL23AP15,
RPL23AP34, RPL23AP35, RPL23AP38, RPL23AP42, RPL23AP43, RPL23AP55, RPL23AP57, RPL23AP58, RPL23AP65, RPL23AP69, RPL23AP75, RPL24, RPL24P2, RPL24P7, RPL26, RPL26P37, RPL27, RPL27A, RPL27AP, RPL28, RPL29, RPL29P14, RPL29P23, RPL3, RPL30,
RPL30P4, RPL31, RPL31P1, RPL31P11, RPL31P2, RPL31P28, RPL31P49, RPL31P50, RPL31P52, RPL31P63, RPL31P7, RPL32, RPL32P1, RPL32P28, RPL32P29, RPL32P9, RPL34, RPL34P1, RPL34P22, RPL34P26, RPL34P31, RPL34P33, RPL34P34, RPL35, RPL35A,
RPL35AP32, RPL35P4, RPL36, RPL36A, RPL36A-HNRNPH2, RPL36AL, RPL36AP10, RPL36AP13, RPL36AP15, RPL36AP29, RPL36AP39, RPL36AP43, RPL36AP53, RPL36AP6, RPL37, RPL37A, RPL37P1, RPL37P15, RPL37P2, RPL37P23, RPL37P6, RPL38, RPL39, RPL39L, RPL39P5,
RPL3P2, RPL3P3, RPL3P5, RPL4, RPL41, RPL4P1, RPL4P3, RPL5, RPL5P1, RPL5P18, RPL5P22, RPL5P23, RPL5P29, RPL5P3, RPL5P34, RPL5P35, RPL5P6, RPL5P8, RPL6, RPL7, RPL7A, RPL7AP11, RPL7AP31, RPL7AP60, RPL7AP7,
RPL7P11, RPL7P12, RPL7P13, RPL7P15, RPL7P16, RPL7P18, RPL7P19, RPL7P24, RPL7P26, RPL7P32, RPL7P33, RPL7P36, RPL7P4, RPL7P44, RPL7P47, RPL7P49, RPL7P5, RPL7P51, RPL7P56, RPL7P59, RPL7P6, RPL7P60, RPL7P8, RPL8, RPL9,
RPL9P18, RPL9P2, RPL9P3, RPL9P33, RPL9P5, RPL9P8, RPLP0, RPLP0P11, RPLP1, RPLP2, RPLP2P1, RPS10, RPS10P16, RPS10P27, RPS10P5, RPS11, RPS11P7, RPS12P20, RPS13, RPS14, RPS14P8, RPS15, RPS15A, RPS15AP11, RPS15AP17,
RPS15AP18, RPS15AP24, RPS15AP25, RPS15AP27, RPS15P5, RPS16, RPS16P9, RPS17, RPS17P1, RPS17P5, RPS18, RPS18P12, RPS18P13, RPS19, RPS19P3, RPS2, RPS20, RPS20P10, RPS20P4, RPS21, RPS23, RPS23P1, RPS23P2, RPS23P7, RPS23P8,
RPS23P9, RPS24, RPS24P13, RPS24P18, RPS24P6, RPS25, RPS26, RPS26P6, RPS27, RPS27A, RPS27AP3, RPS27P15, RPS28, RPS29, RPS2P1, RPS2P32, RPS2P5, RPS2P52, RPS2P6, RPS3A, RPS3AP12, RPS3AP15, RPS3AP22, RPS3AP25, RPS3AP29,
RPS3AP39, RPS3AP4, RPS3AP41, RPS3AP43, RPS3AP47, RPS3AP49, RPS3AP5, RPS4X, RPS4XP1, RPS4XP11, RPS4XP13, RPS4XP14, RPS4XP15, RPS4XP17, RPS4XP2, RPS4XP21, RPS4XP22, RPS4XP6, RPS4XP7, RPS4XP8, RPS4XP9, RPS5, RPS6, RPS6KA1, RPS6P16,
RPS6P25, RPS7, RPS7P3, RPS7P8, RPS8, RPS8P10, RPS9, RPSA, RPSAP17, RPSAP25, RPSAP53, RPSAP63, RRM2P3, RRN3P2, RSL24D1, RSL24D1P1, RUNX2, RUNX3, RWDD4P1, RWDD4P2, RXFP2, RXFP4, S100A10, S100A11, S100A12,
S100A4, S100A6, S100A8, S100A9, S100P, S100Z, S1PR4, SAGE1, SAMD11P1, SAMHD1, SAMSN1, SAP18, SAP25, SAPCD1, SASH3, SAT1, SCAND1, SCGB3A1, SCML2P2, SCNM1, SCO2, SCP2, SDHB, SEC13, SEC61B,
SEC61G, SELENOF, SELL, SELP, SELPLG, SEMA4A, SENP3-EIF4A1, SEPTIN6, SERBP1, SERF2, SERP1, SERPINB1, SERPINB10, SERPINB2, SERPINB8, SERPINI2, SERTAD2, SERTM2, SETP3, SF1, SF3B5, SF3B6, SFMBT2, SFT2D1, SFT2D2,
SH2B3, SH2D2A, SH2D3C, SH3BGRL, SH3BGRL3, SH3KBP1, SH3TC1, SHLD2P1, SHLD2P3, SIGLEC12, SIGLEC14, SIGLEC17P, SIGLEC20P, SIGLEC22P, SIGLEC5, SIGLEC6, SIGLEC7, SIGLEC9, SIK1, SIRPB1, SIRPB3P, SIRPD, SIVA1, SKAP2, SKIC8,
SLA, SLA2, SLAMF9, SLC12A6, SLC16A6P1, SLC17A9, SLC18A2, SLC20A1P2, SLC22A16, SLC25A24P1, SLC25A3, SLC25A32, SLC25A5, SLC25A5P1, SLC27A2, SLC28A3, SLC2A3, SLC2A3P1, SLC2A9, SLC35D3, SLC35E1P1, SLC5A10, SLC66A3, SLC75A1, SLC7A5P1,
SLC7A5P2, SLCO4A1, SLFN14, SLIRP, SMARCA2, SMC1B, SMCHD1, SMCO4, SMG1P1, SMG1P3, SMG1P4, SMG1P5, SMG1P6, SMIM26, SMIM3, SMN1, SMTNL1, SNRNP25, SNRPA1, SNRPB, SNRPB2, SNRPC, SNRPD2, SNRPD2P1, SNRPD3,
SNRPE, SNRPEP2, SNRPF, SNRPFP1, SNRPFP2, SNRPG, SNRPGP2, SNU13, SNX10, SNX2, SNX20, SNX22, SNX3, SNX5P1, SON, SOWAHD, SOX30, SPATA25, SPATA31C2, SPATC1, SPCS1, SPDYE4, SPI1, SPN, SPNS3,
SPTA1, SPTY2D1, SRGN, SRP14, SRP19, SRP9P1, SRRM1, SRRM5, SRSF2, SRSF3, SS18L2, SSBP1, SSR3, SSR4, ST20-MTHFS, STAP1, STING1, STK17B, STK25P1, STK26, STK4, STX11, STXBP2, SUB1, SUB1P1,
SUCNR1, SUGT1P2, SULT1A4, SUMO1P3, SUMO1P4, SUMO2P1, SUMO2P19, SUSD3, SVOPL, SYCE2, SYK, SYNGR1, SYNGR2, SYNJ2BP-COX16, TAGAP, TAGLN2, TALDO1, TAMALIN, TARDBPP2, TATDN2P2, TBC1D10C, TBCA, TBXAS1, TCAF2P1, TCF3P1,
TCIRG1, TEC, TERT, TESC, TET2, TEX12, TEX14BP, TEX22, TFEC, TFF1, TGIF2P1, TGM4, THAP12P3, THAP5P1, THEMIS2, THOC7, TIFAB, TIMCCP1, TIMM10, TIMM13, TIMM17B, TIMM8B, TIMP1, TIPE2, TLR1,
TLR2, TMA7, TMBIM7P, TMC8, TMEM107, TMEM126A, TMEM147, TMEM179B, TMEM256, TMEM258, TMEM71, TMEM72, TMEM97P1, TMIGD2, TMPOP2, TMPRSS9, TMSB10, TNF, TNFAIP3, TNFRSF4, TNFRSF8, TNFSF11, TNFSF13, TNFSF13B, TNFSF8,
TNNI2, TNNT3, TOMM20P4, TOMM5, TOMM6, TOMM7, TOP1MT, TOP3BP1, TOR2A, TPM3, TPMTP1, TPP1, TPRKB, TPSD1, TPT1, TRA2B, TRABD, TRAF3IP3, TRAM1, TRAPPC2L, TRAPPC6A, TRAV18, TRAV2, TRAV22, TRBV20-1,
TRBV28, TRBV5-4, TRBV7-3, TRBV7-4, TRBV8-2, TREM1, TREML2, TRERF1, TREX1, TREX2, TRGC1, TRGC2, TRGJP1, TRGV3, TRGV5, TRGV5P, TRH, TRIM74, TRPC5OS, TRPM2, TRPV2, TSC22D3, TSGA10, TSHB, TSKS,
TSPAN32, TSPO, TSPO2, TSSK3, TSSK4, TSSK5P, TSTD1, TTC24, TTC29, TUBA3D, TUBB1, TUBB4BP7, TUBB8P1, TUBB8P2, TULP2, TXN, TXNDC17, TXNRD3, TYMP, TYROBP, U2AF1, UBA52, UBASH3A, UBE2CP2, UBE2E2,
UBE2FP1, UBE2L3, UBE2L4, UBE2SP1, UBE2SP2, UBE2V1P2, UBE2V2P3, UBL5, UBQLN4P1, UBXN11, UCHL3, UCP2, UFM1, ULK4P1, ULK4P3, UMODL1, UNGP3, UPF2, UPK2, UPK3A, UPK3BP1, UQCC5, UQCR10, UQCR11, UQCRB,
UQCRFS1, UQCRFS1P1, UQCRH, UQCRHL, UQCRQ, USP15, UTF1, UTP18, UTS2, UVRAG, UXT, VAMP8, VDAC1P2, VIM, VN1R42P, VN1R5, VPS29, VSIR, VSTM1, VWCE, WAS, WDFY2, WDFY4, WDR49, WDR74,
WDR83OS, WDR88, WNT8A, WNT8B, XAGE1A, XAGE1B, XKR3, XPOTP1, XRN2, YAP1P1, YBX1, YEATS4, YPEL5, YWHAB, YWHABP1, YWHABP2, ZAN, ZAR1L, ZBED10P, ZBTB11, ZC3H12A, ZC3H15, ZC3HAV1, ZFP36, ZFP36L2,
ZG16B, ZNF285BP, ZNF385A, ZNF511-PRAP1, ZNF581, ZNF680P1, ZNF682, ZNF705EP, ZNF706, ZNF749, ZNF816-ZNF321P, ZNF878, ZNF890P, ZNF90, ZNG1B, ZYX
